Organism: Caenorhabditis elegans
Source: WormEnrichr library RNAi Phenotypes WormBase 2018
Set type: genes associated with a phenotype

Genes (28):
- ten-1 (EGF-like domain-containing protein;Teneurin-1;Tox-GHH domain-containing protein)
- eps-8 (SAM domain-containing protein;SH3 domain-containing protein)
- gcs-1 (Glutamate--cysteine ligase)
- par-5 (14-3-3 domain-containing protein;14-3-3-like protein 1)
- odd-2 (Protein odd-skipped-related 2)
- vha-8 (V-type proton ATPase subunit E)
- rsp-1 (putative splicing factor, arginine/serine-rich 1)
- let-363 (Target of rapamycin homolog)
- fah-1 (Fumarylacetoacetase)
- xbp-1 (X-box-binding protein 1)
- M117.3 (14-3-3 domain-containing protein)
- rnt-1 (Runt-related transcription factor rnt-1)
- ref-1 (Regulator of fusion ref-1)
- polg-1 (DNA-directed DNA polymerase)
- wve-1 (WH2 domain-containing protein;Wiskott-Aldrich syndrome protein family member)
- bir-1 (Chromosomal passenger complex protein bir-1)
- arx-2 (Actin-related protein 2)
- elt-2 (Transcription factor elt-2)
- gob-1 (Trehalose-phosphatase)
- hut-1 (UAA transporter)
- bec-1 (Beclin homolog)
- odd-1 (Protein odd-skipped-related 1)
- mdt-15 (Mediator of RNA polymerase II transcription subunit 15)
- mac-1 (Protein mac-1)
- rsp-6 (putative splicing factor, arginine/serine-rich 6)
- atf-6 (Transcription factor atf-6 homolog)
- cgt-3 (Ceramide glucosyltransferase 3)
- ifc-2 (IF rod domain-containing protein;Intermediate Filament, C;Intermediate filament protein ifc-2)

Gene set: intestinal morphology variant WBPhenotype:0000710
